# Lymph Node-mast Cell

Organism: Homo sapiens
Source: Enrichr library Tabula Sapiens
Set type: marker genes of a cell type
Resource: https://tabula-sapiens-portal.ds.czbiohub.org/

Genes (100):
AREG, B2M, BTG1, CD63, CD69, CTSG, EEF1A1, EIF1, FAU, FOS, FOSB, FTH1, FTL, H3-3B, HSP90AA1, IER2, JUN, JUND, MS4A2, MT-ATP6, MT-CO1, MT-CO2, MT-CO3, MT-CYB, MT-ND1,
MT-ND2, MT-ND3, MT-ND4, MT-ND5, MT2A, NFKBIA, NFKBIZ, PPP1R15A, PTMA, RACK1, RGS1, RGS2, RPL11, RPL12, RPL13A, RPL14, RPL15, RPL18, RPL18A, RPL19, RPL21, RPL26, RPL27A, RPL28, RPL3,
RPL30, RPL32, RPL34, RPL35A, RPL36, RPL37, RPL37A, RPL39, RPL41, RPL5, RPL6, RPL7A, RPL8, RPL9, RPLP1, RPLP2, RPS11, RPS13, RPS14, RPS15, RPS15A, RPS18, RPS2, RPS20, RPS23,
RPS24, RPS25, RPS27, RPS27A, RPS28, RPS29, RPS3, RPS3A, RPS4X, RPS6, RPS7, RPS8, S100A6, SRGN, TMSB10, TMSB4X, TNFAIP3, TPSAB1, TPT1, TSC22D3, TXNIP, UBA52, VIM, ZFP36, ZFP36L2
